# NOC4L

Organism: Homo sapiens
Source: Harmonizome dataset Pathway Commons Protein-Protein Interactions
Set type: interacting protein
Association: protein-protein associations from low-throughput or high-throughput protein-protein interaction data
Measurement: association by data aggregation

nucleolar complex associated 4 homolog (S. cerevisiae).  (NCBI Entrez Gene Database, 79050)

Genes (646):
ABCF1, ABT1, ACIN1, ACLY, ACOT9, ADD3, AFF4, AHCTF1, AIMP1, AIMP2, AKAP1, AKAP8, ALYREF, ANAPC1, ANAPC2, ANAPC5, ANXA2, AP2A1, APEX1, API5, ARL6IP5, ARRB1, ASCC3, ASF1A, ASPH,
ATAD3A, ATIC, ATP5F1A, ATP5F1C, ATP5F1D, ATP5PD, BAG2, BCAS2, BCLAF1, BMS1, BYSL, C1QBP, CAPRIN1, CAVIN1, CAVIN3, CCAR1, CCDC124, CCDC86, CCNC, CCT2, CCT3, CCT4, CCT5, CCT6A, CCT7,
CDC23, CDC37, CDC42, CDC5L, CDK19, CDK8, CEP250, CHCHD1, CHD3, CHD9, CIRBP, CKAP4, CKAP5, CLPB, CMSS1, CNP, CPSF1, CPSF2, CPSF6, CPSF7, CPT1A, CSDE1, CSNK2B, CSTF3, CTCF,
CTNND1, CWF19L1, DAP3, DARS1, DAZAP1, DAZAP2, DBR1, DDB1, DDOST, DDRGK1, DDX1, DDX17, DDX18, DDX20, DDX21, DDX27, DDX28, DDX31, DDX39B, DDX3X, DDX42, DDX46, DDX47, DDX5, DDX50,
DDX52, DDX54, DDX55, DDX56, DDX6, DHCR24, DHRS2, DHX15, DHX16, DHX38, DHX9, DIS3, DKC1, DNAH1, DNAJA1, DNAJC13, DNAJC9, DNALI1, DNM2, DPY30, DRG1, DUS3L, EEF1A1, EEF1E1, EFTUD2,
EHHADH, EIF2S1, EIF2S2, EIF2S3, EIF3A, EIF3B, EIF3C, EIF3D, EIF3E, EIF3F, EIF3L, EIF4A1, EIF4B, EIF4E, EIF4G1, EIF4H, EIF5B, ELAVL1, ELL2, EMG1, EML4, EPB41L1, EPRS1, ESF1, ESYT1,
ESYT2, EWSR1, EXOSC4, EXOSC5, EXOSC6, FAM120A, FAR1, FARP1, FASTKD2, FBL, FEN1, FGFBP1, FHOD1, FIP1L1, FMR1, FN1, FUBP1, FUS, FXR1, G3BP1, G3BP2, GCN1, GEMIN5, GNL2, GNL3,
GPATCH4, GPKOW, GRB7, GRWD1, GSTK1, GTF2B, GTF2E1, GTF2I, GTF3C1, GTF3C2, GTF3C4, GTF3C5, GTPBP1, GTPBP10, GUF1, H1-10, H1-2, H1-5, H3-3A, H4C6, HACD3, HADHA, HADHB, HARS1, HARS2,
HCFC1, HDAC6, HDLBP, HEXIM1, HEXIM2, HKDC1, HMGB1, HMGB2, HMGB3, HNF4A, HNRNPA0, HNRNPA1, HNRNPA2B1, HNRNPA3, HNRNPAB, HNRNPC, HNRNPD, HNRNPDL, HNRNPF, HNRNPH1, HNRNPK, HNRNPL, HNRNPLL, HNRNPM, HNRNPR,
HNRNPU, HNRNPUL2, HP1BP3, HPSE, HS2ST1, HSDL2, HSPA1B, HSPA1L, HSPA8, HSPA9, HSPD1, IARS1, IGF2BP1, IGF2BP2, IGF2BP3, IK, ILF2, ILF3, IMP3, IMPDH2, IPO4, IQGAP1, KARS1, KCTD12, KHDRBS1,
KHSRP, KPNA2, KPNB1, KRT15, LAMA5, LARP1, LARP4, LARS1, LMNA, LONP1, LRPPRC, LRRC47, LRRC59, LSM1, LSM14A, LSM2, LSM3, LSM6, LSM7, LUC7L, LUC7L2, LUC7L3, LYAR, MAGT1, MAP4,
MAP4K4, MARCKS, MARK2, MARS1, MATR3, MCM3, MCM5, ME2, MED1, MED10, MED11, MED12, MED13, MED13L, MED14, MED15, MED16, MED17, MED18, MED19, MED20, MED21, MED22, MED23, MED24,
MED25, MED26, MED27, MED28, MED29, MED30, MED31, MED4, MED6, MED7, MED8, MED9, METTL1, MICU1, MICU2, MOGS, MPHOSPH10, MRM1, MRPL12, MRPL15, MRPL18, MRPL40, MRPL41, MRPS12, MRPS14,
MRPS15, MRPS17, MRPS18B, MRPS23, MRPS26, MRPS27, MRPS28, MRPS31, MRPS7, MRPS9, MTDH, MTREX, MYBBP1A, NAA38, NAP1L1, NARS1, NARS2, NAT10, NCAPD3, NECAB2, NELFA, NELFB, NELFCD, NIPSNAP1, NME1,
NME2, NMT1, NOA1, NOC2L, NOC3L, NOL8, NOLC1, NOM1, NONO, NOP14, NOP16, NOP53, NOP56, NOP58, NOP9, NPM1, NSUN2, NT5C2, NUCLEOLIN, NUDT21, NUMA1, NXF1, P4HB, PABPC1, PABPN1,
PBXIP1, PCBP1, PCBP2, PECR, PEG10, PEG3, PES1, PGD, PIP4K2A, PKP3, PLCD3, PLK1, PLOD1, PLRG1, PLSCR1, PNN, PNO1, PNPLA6, POLR1A, POLR1C, POLR1G, POLR2A, POLR2B, POLR2C, POLR2D,
POLR2E, POLR2F, POLR2G, POLR2H, POLR2I, POLR2J, POLR2L, POLR3A, POLR3C, POLR3D, POLRMT, POP1, POP4, POP5, PPIG, PPP1CA, PPP1R10, PRKCI, PRKDC, PRMT1, PRP4K, PRPF19, PRPF3, PRPF31, PRPF4,
PRPF6, PRPF8, PRSS23, PSPC1, PTBP1, PTCD3, PUF60, PUM3, PUS1, PUS7, QARS, RANGAP1, RARS1, RBM10, RBM12, RBM14, RBM15, RBM19, RBM26, RBM3, RBM39, RBM42, RBMX, RCC1, RFC1,
RNMT, RNPS1, RPAP2, RPL10, RPL15, RPL17, RPL18, RPL19, RPL21, RPL22, RPL23, RPL23A, RPL24, RPL26, RPL26L1, RPL27, RPL27A, RPL29, RPL3, RPL31, RPL32, RPL35, RPL36, RPL38, RPL4,
RPL5, RPL6, RPL7A, RPL8, RPLP2, RPN1, RPP30, RPP38, RPS10, RPS11, RPS12, RPS13, RPS14, RPS15, RPS15A, RPS17, RPS18, RPS2, RPS23, RPS24, RPS25, RPS26, RPS27, RPS28, RPS29,
RPS3, RPS3A, RPS4X, RPS4Y1, RPS6, RPS7, RPS8, RPS9, RPSA, RRP12, RSL1D1, RTCA, RTCB, RTRAF, RUVBL1, RXRB, SART1, SCAF4, SDAD1, SERBP1, SF3A1, SF3A3, SF3B1, SF3B2, SF3B3,
SF3B5, SFPQ, SGPL1, SIRT1, SIRT7, SLC1A3, SLC25A3, SLC27A2, SLC3A2, SLIRP, SLTM, SMARCC1, SMC4, SMN2, SMU1, SMURF2, SND1, SNRNP200, SNRNP70, SNRPA, SNRPA1, SNRPB2, SNRPC, SNRPD1, SNRPD2,
SNRPD3, SNRPE, SOX15, SPATS2L, SREK1, SRP14, SRP9, SRPRA, SRPRB, SRRT, SRSF1, SRSF11, SRSF2, SRSF3, SRSF4, SRSF5, SRSF6, SRSF7, SRSF9, SSB, SSBP1, SSR4, STRAP, SUB1, SUPV3L1,
SYNCRIP, SYNE1, TAF15, TARDBP, TARS2, TCOF1, TCP1, TFAM, TFB2M, TFPI, THRAP3, THUMPD1, TIA1, TIAL1, TJP1, TJP2, TMEM214, TMPO, TOP1, TOX4, TRIM25, TRIM28, TRMT112, TRMT2A, TRMT6,
TRMT61A, TSC22D4, TSLIG3A, TSLIG3B, TSN, TSR1, TTN, TUBA1C, TUBB, TUFM, U2AF1, U2AF2, U2SURP, UBA52, UBAP2L, UBC, UBR5, UBTF, UFL1, UHRF1, USHBP1, USP10, USP39, USP7, UTP14A,
UTP23, UTP3, VARS2, VIM, XRCC5, XRCC6, XRN2, YBX1, YBX3, ZBTB9, ZC3H15, ZC3H4, ZC3HAV1, ZCCHC10, ZCCHC3, ZFP91, ZNF148, ZNF281, ZNF326, ZNF787, ZNRD2

Link: http://www.ncbi.nlm.nih.gov/gene/79050
